# PVR(WBbt:0004072)

Organism: Caenorhabditis elegans
Source: WormEnrichr library Anatomic Associations WormBase 2018
Set type: genes associated with an anatomical structure

Genes (20):
che-7 ntr-2 unc-9 inx-13 dhc-3 inx-9 flp-20 inx-3 eat-4 mec-12 flp-12 lgc-57 nhr-83 flp-10 pxf-1 hlh-14 inx-8 dkf-2 ceh-14 crim-1
